Organism: Homo sapiens
Source: ChEA3 tissue library, liver
Content: genes co-expressed with the factor in samples of this tissue

Co-expressed genes (300):
MFSD6L, VCAM1, ODC1, TGM7, SERPINA7, PLA2G1B, KCNK10, RASGEF1A, PNLIPRP2, UGT3A2, HTR1A, SYT4, PCDH20, CDK5RAP2, KPNA3, SCUBE2, TAFA4, TCAF1, VSTM5, PWWP3B, URAD, ATP12A, CGB3, PITX2, FLRT3,
ITLN2, RP6-149D17.1, TMEM255A, HACD2, RBM11, PLEKHH1, PAQR7, TMEM215, SPINK1, SORCS1, PCP4L1, DUOX1, RTL9, ANKRD20A10P, NCAPD2P1, ZRANB3, GPR101, BIN1, TRIM24, REEP1, GSTA2, SLC35G1, AFP, TDP2, ADAM23,
MOB3B, ID4, SKP2, PEG10, AK4, SCARB2, ANPEP, PLS3, RPS6KA3, DRD2, FYRD1, OLFM3, DIPK2A, SOWAHA, LGALS16, HMGCR, MS4A18, CTSV, KIFBP, GOLM1, TNFSF11, HNRNPA1P27, CTB-147C22.3, BEX1, ZNF189,
EPSTI1, GSTA10P, LNX2, TRIM3, LGALS13, B3GALNT1, CDH1, RP11-61N20.3, RP11-1275J23.3, SPSB1, FAM174B, SEC24A, PRDX4, TDRD7, ZNF614, DCPH1, CGB5, UBE2Q2, CGB8, S100A13, KLB, GPR160, DUOXA1, ZG16, LGI4,
CLDN19, SYAP1, C5, CXCL17, DHRS7, DSCAM, CPE, OCLN, ASRGL1, B4GALT4, AQP3, KCNJ16, P2RY6, TFCP2L1, DLGAP3, SLC1A3, RP11-420K14.1, F11R, ST8SIA2, RCBTB1, NUDT9, NEU1, FLRT2, GGT3P, GPRIN2,
TRAV33, MIER3, LGR4, PROM1, FGB, TMEM200A, LRRC1, RP5-1187M17.10, ELP1, KRT16P3, FOXA1, A2M, CAPRIN2, RP11-810H18.1, GRK3, NT5C2, ZNF223, CDS1, TMEM41A, PARM1, LL0XNC01-131B10.2, COL4A6, RBP2, RPN2, IDH1,
ZNF486, CTC-455F18.3, PDIA3, NEU3, XKRX, ADGRD1, SPINT1, CASD1, OFD1, CNOT11, CAPN12, SURF4, HNRNPA1P64, MAGED1, SMARCA1, GPC3, C1orf116, FZD5, EIF4A2P5, ZNF615, PTPRM, COL4A5, SLCO4C1, ZNF204P, DLAT,
PNPT1, CASK, RP3-407E4.2, IHH, RASL11A, P3H2, RMND1, AC226119.4, PVR, ZNF391, ZNF761, PRKCE, APOA4, PDIA6, SIPA1L1, HOOK3, DUSP26, HS6ST2, CLDN18, HSD3BP4, HSP90B1, TENT5A, RNF128, HSPA5, CHST9,
RPRM, GGTLC5P, ELOVL4, PDIA4, CDK7, KCNE5, SCHIP1, DHDH, TXNDC11, VN1R51P, MEP1A, ATP9A, LTK, SRSF12, GPR39, PRDX1, AC078899.3, MARVELD3, CTPS2, RP11-552J9.6, VIL1, SNRPGP2, SLC9A6, POM121L2, IGSF3,
PKDCC, ATP1B1, PDE6A, MAGED4B, CCDC183, SLC25A36, PSEN1, HSD17B11, ATP2A2, RP11-811O14.1, ESRP1, TMEM64, ABCB10P1, TTR, NHERF4, F2RL1, HYOU1, CDKN1C, TMEM141, MOSPD1, PRKAB2, FAM220CP, EBF4, ERP29, MANF,
PRSS46P, DHX32, CACHD1, RP11-340I6.5, STX12, GRIP1, ROBO2, PTP4A1, KRAS, ZDHHC9, KCNH6, AGTR2, FMOD, DUSP13B, MEX3C, YTHDC1, YES1, PDIA5, LGALS2, RCC2P6, NRDC, UNC93A, PGM3, GSTA5, DUSP15,
GYG2, MSMO1, HELZ, ZNF613, KCNMB3, DNAJB11, SRPRB, AGL, EDA, STARD4, ZFX, APLP2, ADAMTSL5, TSPAN13, TRAM1, LAMA1, RFX6, BATF3, GLP1R, GRAMD1B, TIMM10B, HAVCR1, STX3, ZNF702P, ANAPC4

Transcription factor: MYF6 (myogenic factor 6)
